# epinephrine uptake

Organism: Homo sapiens
Source: Gene Ontology annotations
Aspect: biological process
Evidence codes: IDA direct assay; IEA electronic annotation

The directed movement of epinephrine into a cell, typically presynaptic neurons or glial cells. Epinephrine is a hormone produced by the medulla of the adrenal glands that increases heart activity, improves the power and prolongs the action of muscles, and increases the rate and depth of breathing. It is synthesized by the methylation of norepinephrine.

Genes annotated directly (3):
- SLC22A1 (solute carrier family 22 member 1): involved in, IEA
- SLC22A3 (solute carrier family 22 member 3): involved in, IDA (has target start location external side of plasma membrane; has target end location cytoplasmic side of plasma membrane) PMID:20858707
- SLC29A4 (solute carrier family 29 member 4): involved in, IDA PMID:20858707

Identifier: GO:0051625
Synonyms: adrenaline reuptake; adrenaline uptake; epinephrine import; epinephrine reuptake
Parent terms: is a transport
